# Chromosome 18 trisomy 18p

Organism: Homo sapiens
Source: Enrichr library Rare Diseases AutoRIF Gene Lists
Set type: genes associated with a disease
Resource: https://amp.pharm.mssm.edu/geneshot/

Genes (14):
RGPD5, IGFBP3, NODAL, REN, RGPD6, MVP, MOS, AGA, PTER, ROCK1, RHO, KIT, DOLK, CHAT
